response to forskolin
Rattus norvegicus, Gene Ontology annotations

Any process that results in a change in state or activity of a cell or an organism (in terms of movement, secretion, enzyme production, gene expression, etc.) as a result of a forskolin stimulus.

Identifier: GO:1904321
Parent terms: is a response to lipid; is a response to alcohol; is a response to ketone
Child terms with annotated genes: cellular response to forskolin (24)
Aspect: biological process
Evidence codes: IDA direct assay; IEA electronic annotation; IEP expression pattern

Genes annotated directly (8):
- Fos (Fos proto-oncogene, AP-1 transcription factor subunit): involved in, IEP PMID:10934195; IEP PMID:11113530
- Fosl1 (FOS like 1, AP-1 transcription factor subunit): involved in, IEP PMID:11113530
- Fosl2 (FOS like 2, AP-1 transcription factor subunit): involved in, IEP PMID:11113530
- Hrh3 (histamine receptor H3): involved in, IDA PMID:11130725
- Jun (Jun proto-oncogene, AP-1 transcription factor subunit): involved in, IEP PMID:11113530; IEA
- Junb (JunB proto-oncogene, AP-1 transcription factor subunit): involved in, IEP PMID:10934195; IEP PMID:11113530; IEA
- Jund (JunD proto-oncogene, AP-1 transcription factor subunit): involved in, IEP PMID:11113530; IEA
- Pcsk1 (proprotein convertase subtilisin/kexin type 1): involved in, IEP PMID:10971617

Further genes annotated to more specific terms (24):
- Adcy2 (adenylate cyclase 2)
- Adcy3 (adenylate cyclase 3)
- Adcy5 (adenylate cyclase 5)
- Adcy6 (adenylate cyclase 6)
- Adcy8 (adenylate cyclase 8)
- Ahr (aryl hydrocarbon receptor)
- Akr1c3 (aldo-keto reductase family 1, member C3)
- Bysl (bystin-like)
- Cftr (CF transmembrane conductance regulator)
- Creb1 (cAMP responsive element binding protein 1)
- Efna5 (ephrin A5)
- Epha5 (EPH receptor A5)
- Fdx1 (ferredoxin 1)
- Fdx2 (ferredoxin 2)
- Gnai1 (G protein subunit alpha i1)
- Grin2b (glutamate ionotropic receptor NMDA type subunit 2B)
- Hdac8 (histone deacetylase 8)
- Hnrnpk (heterogeneous nuclear ribonucleoprotein K)
- Mir342 (microRNA 342)
- Pim3 (Pim-3 proto-oncogene, serine/threonine kinase)
- Ptger3 (prostaglandin E receptor 3)
- Rap1a (RAP1A, member of RAS oncogene family)
- Rap1b (RAP1B, member of RAS oncogene family)
- Slc5a5 (solute carrier family 5 member 5)
